Gene list: G10486CT
Species: Homo sapiens
Database: Enrichr library GlyGen Glycosylated Proteins 2022
Set type: proteins carrying a glycan
Resource: https://www.glygen.org/

Genes (39):
- APOD (apolipoprotein D)
- F11 (coagulation factor XI)
- AZGP1 (alpha-2-glycoprotein 1, zinc-binding)
- APOB (apolipoprotein B)
- CPB2 (carboxypeptidase B2)
- CP (ceruloplasmin)
- HJURP (Holliday junction recognition protein)
- TF (transferrin)
- AGT (angiotensinogen)
- FN1 (fibronectin 1)
- NCAM1 (neural cell adhesion molecule 1)
- HP (haptoglobin)
- IL18BP (interleukin 18 binding protein)
- AHSG (alpha 2-HS glycoprotein)
- CFI (complement factor I)
- AFM (afamin)
- VASN (vasorin)
- F2 (coagulation factor II, thrombin)
- KNG1 (kininogen 1)
- PVR (PVR cell adhesion molecule)
- HRG (histidine rich glycoprotein)
- SPARC (secreted protein acidic and cysteine rich)
- AMBP (alpha-1-microglobulin/bikunin precursor)
- BMPR2 (bone morphogenetic protein receptor type 2)
- C4B (complement C4B (Chido/Rodgers blood group))
- ADAMTSL2 (ADAMTS like 2)
- LTBP1 (latent transforming growth factor beta binding protein 1)
- SERPING1 (serpin family G member 1)
- GPLD1 (glycosylphosphatidylinositol specific phospholipase D1)
- VTN (vitronectin)
- ACE2 (angiotensin converting enzyme 2)
- APOH (apolipoprotein H)
- ORM2 (orosomucoid 2)
- ATRN (attractin)
- ACP3 (acid phosphatase 3)
- HPX (hemopexin)
- C8A (complement C8 alpha chain)
- SERPINA7 (serpin family A member 7)
- SERPINA1 (serpin family A member 1)
